Breast_Hannemann06_80genes_DCIS
Homo sapiens, GeneSigDB

Table 3. List of 80 genes able to discriminate between poorly differentiated DCIS and invasive grade 3 breast tumours

Tissue: Breast
Study organism: Human
Platform: Custom cDNA Array
Source paper: PMID 17069663, Table31

Genes (58):
ACTG2, ALDOB, APC2, AQP1, ARF1, BCKDHA, BMI1, BSG, CAAP1, CCL19, CDH1, COG3, CXXC1, CYC1, DAPK3, DUSP6, EIF4G1, ELF3, F13A1, FBL, GABRD, GDF15, GLUL, GMFG, GPC1,
HMGCS2, HSPA1L, ID4, ISYNA1, JADE1, KAT7, KCTD5, KRT19, LCP1, LTB, MALAT1, MAP7, MMP11, NFIC, NFIX, NSD3, PIAS4, PRCP, PRPF31, PSAP, PTMS, PTTG1IP, RPS15A, RPS6KA4, SOX17,
SYNPO2, SYT5, TGFB2, TNFSF13, TOB1, TRAP1, TUBB, UBE2C
